# tRNA (guanine(10)-N2)-methyltransferase activity

Organism: Arabidopsis thaliana
Source: Gene Ontology annotations
Aspect: molecular function
Evidence codes: IEA electronic annotation

Catalysis of the reaction: guanosine(10) in tRNA + S-adenosyl-L-methionine = H+ + N(2)-methylguanosine(10) in tRNA + S-adenosyl-L-homocysteine.

Genes annotated directly (1):
- TRM11: enables, IEA

Identifier: GO:0160102
Synonyms: tRNA (guanine(10)-N(2))-methyltransferase activity; tRNA (guanosine(10)-N(2))-methyltransferase activity
Parent terms: is a N-methyltransferase activity; is a tRNA (guanine) methyltransferase activity
